Organism: Danio rerio
Source: Gene Ontology annotations
Aspect: biological process
Evidence codes: IBA biological aspect of ancestor; IEA electronic annotation

Genes annotated directly (2):
- abcb11a (ATP binding cassette subfamily B member 11a): involved in, IBA
- abcb11b (ATP binding cassette subfamily B member 11b): involved in, IBA; IEA

GO term: canalicular bile acid transport
Enables the transfer of bile acid from one side of a hepatocyte plasma membrane into a bile canaliculus. Bile canaliculi are the thin tubes formed by hepatocyte membranes. Bile acids are any of a group of steroid carboxylic acids occurring in bile, where they are present as the sodium salts of their amides with glycine or taurine.
Identifier: GO:0015722
Parent terms: is a bile acid and bile salt transport; is a secretion
